microRNA set: GO0031952 regulation of protein autophosphorylation
Species: Homo sapiens
Database: miEAA, miRWalk GO mature

microRNAs (13):
hsa-miR-455-3p, hsa-miR-125b-5p, hsa-miR-340-3p, hsa-miR-16-5p, hsa-miR-877-3p, hsa-miR-9-5p, hsa-miR-93-5p, hsa-miR-758-3p, hsa-miR-615-3p, hsa-miR-197-3p, hsa-miR-92a-3p, hsa-miR-331-3p, hsa-miR-196a-5p
